# Pancreatic serous cystic neoplasm

Organism: Homo sapiens
Source: miEAA, MNDR precursor

microRNAs (3):
hsa-mir-155, hsa-mir-708, hsa-mir-21
